Organism: Macaca mulatta
Source: Gene Ontology annotations
Aspect: molecular function
Evidence codes: IEA electronic annotation

Genes annotated directly: enables, IEA (6):
- KDM2B (lysine demethylase 2B)
- KDM2A (lysine demethylase 2A)
- KMT2B (lysine methyltransferase 2B)
- CXXC1 (CXXC finger protein 1)
- FBXL19 (F-box and leucine rich repeat protein 19)
- KMT2A (lysine methyltransferase 2A)

GO term: unmethylated CpG binding
Binding to uan nmethylated CpG motif. Unmethylated CpG dinucleotides are often associated with gene promoters.
Identifier: GO:0045322
Parent terms: is a sequence-specific DNA binding
